LINC00659 (long independently transcribed non-coding RNA 659)
Homo sapiens, LncTarD

Positively regulated targets (2):
- IQGAP3 (IQ motif containing GTPase activating protein 3): Gastric cancer, cell invasion(+);cell migration(+); PMID 34084224
- MMP3 (matrix metallopeptidase 3): Gastric cancer, cell invasion(+);cell migration(+); PMID 34084224
